Relations of Homo sapiens XKR4 in curated interaction databases, through Pathway Commons

XKR4 interacts with ATP6V0A2 (BioGRID) [PMID 33961781]; ATP6V0C (BioGRID) [PMID 33961781]; CCNC (BioGRID) [PMID 33961781]; CEP135 (IntAct/BioGRID) [PMID 26638075]; DGCR6 (BioGRID) [PMID 33961781]; QNG1 (BioGRID) [PMID 33961781]; SCRIB (IntAct) [PMID 29144123, 30126976]; SDK2 (BioGRID) [PMID 33961781].